Organism: Homo sapiens
Source: Harmonizome dataset HMDB Metabolites of Enzymes
Set type: metabolite
Association: protein-metabolite associations by manual literature curation
Measurement: association by literature curation

Genes (34):
- APOA1 (apolipoprotein A1)
- APOA4 (apolipoprotein A4)
- APOA5 (apolipoprotein A5)
- APOB (apolipoprotein B)
- APOC3 (apolipoprotein C3)
- APOE (apolipoprotein E)
- CD36 (CD36 molecule (CD36 blood group))
- CEL (carboxyl ester lipase)
- CES1 (carboxylesterase 1)
- CETP (cholesteryl ester transfer protein)
- CPT1A (carnitine palmitoyltransferase 1A)
- CPT1B (carnitine palmitoyltransferase 1B)
- CPT2 (carnitine palmitoyltransferase 2)
- DGAT1 (diacylglycerol O-acyltransferase 1)
- DGAT2 (diacylglycerol O-acyltransferase 2)
- LIPA (lipase A, lysosomal acid type)
- LIPC (lipase C, hepatic type)
- LIPE (lipase E, hormone sensitive type)
- LIPF (lipase F, gastric type)
- LIPG (lipase G, endothelial type)
- LPL (lipoprotein lipase)
- MGLL (monoglyceride lipase)
- MOGAT1 (monoacylglycerol O-acyltransferase 1)
- MOGAT2 (monoacylglycerol O-acyltransferase 2)
- MOGAT3 (monoacylglycerol O-acyltransferase 3)
- MTTP (microsomal triglyceride transfer protein)
- P4HB (prolyl 4-hydroxylase subunit beta)
- PLB1 (phospholipase B1)
- PNLIP (pancreatic lipase)
- PNLIPRP1 (pancreatic lipase related protein 1)
- PNLIPRP2 (pancreatic lipase related protein 2 (gene/pseudogene))
- PNPLA3 (patatin like domain 3, 1-acylglycerol-3-phosphate O-acyltransferase)
- PNPLA4 (patatin like domain 4, phospholipase and triacylglycerol lipase)
- SLC27A1 (solute carrier family 27 member 1)

Gene set: TG(18:1(11Z)/18:3(9Z,12Z,15Z)/18:3(6Z,9Z,12Z))
Link: http://www.hmdb.ca/metabolites/HMDB49562
